Phenotype: Hypoalbuminemia
Species: Homo sapiens
Database: Human Phenotype Ontology gene annotations
Description: The concentration of albumin in the blood circulation is below the lower limit of normal.
Identifier: HP:0003073
Synonyms: Decreased albumin concentration; Decreased albumin level; Decreased albumin level in blood; Decreased circulating abumin concentration; Hypoalbuminaemia; Low blood albumin
Parent terms: is a Abnormal circulating albumin concentration

Genes with this phenotype in their diseases (131):
- ACSL5 (acyl-CoA synthetase long chain family member 5): diarrhea 13 (OMIM:620357, 5/5)
- ACTN4 (actinin alpha 4): Hereditary steroid-resistant nephrotic syndrome (ORPHA:656, occasional); focal segmental glomerulosclerosis 1 (OMIM:603278)
- AHCY (adenosylhomocysteinase): hypermethioninemia with deficiency of S-adenosylhomocysteine hydrolase (OMIM:613752, 1/1); S-adenosylhomocysteine hydrolase deficiency (ORPHA:88618, very frequent)
- ALB (albumin): congenital analbuminemia (OMIM:616000, 16/16); Congenital analbuminemia (ORPHA:86816, very frequent)
- ALG1 (ALG1 chitobiosyldiphosphodolichol beta-mannosyltransferase): ALG1-CDG (ORPHA:79327, frequent)
- ALG12 (ALG12 alpha-1,6-mannosyltransferase): ALG12-CDG (ORPHA:79324, occasional)
- ALG6 (ALG6 alpha-1,3-glucosyltransferase): ALG6-CDG (ORPHA:79320, occasional)
- ALG8 (ALG8 alpha-1,3-glucosyltransferase): ALG8-congenital disorder of glycosylation (OMIM:608104, 4/4)
- ALG9 (ALG9 alpha-1,2-mannosyltransferase): ALG9-congenital disorder of glycosylation (OMIM:608776, 1/1)
- ANKFY1 (ankyrin repeat and FYVE domain containing 1): Hereditary steroid-resistant nephrotic syndrome (ORPHA:656, occasional)
- ANLN (anillin, actin binding protein): Hereditary steroid-resistant nephrotic syndrome (ORPHA:656, occasional)
- AP1B1 (adaptor related protein complex 1 subunit beta 1): ichthyosiform erythroderma, corneal involvement, and hearing loss (OMIM:242150, 1/2)
- AP1S3 (adaptor related protein complex 1 subunit sigma 3): Generalized pustular psoriasis (ORPHA:247353, occasional)
- APOL1 (apolipoprotein L1): Hereditary steroid-resistant nephrotic syndrome (ORPHA:656, occasional)
- APTX (aprataxin): ataxia, early-onset, with oculomotor apraxia and hypoalbuminemia (OMIM:208920)
- ARHGAP24 (Rho GTPase activating protein 24): Hereditary steroid-resistant nephrotic syndrome (ORPHA:656, occasional)
- ARHGDIA (Rho GDP dissociation inhibitor alpha): nephrotic syndrome, type 8 (OMIM:615244, 2/2); Hereditary steroid-resistant nephrotic syndrome (ORPHA:656, occasional)
- ATP7B (ATPase copper transporting beta): Wilson disease (OMIM:277900, 2/2)
- AVIL (advillin): Hereditary steroid-resistant nephrotic syndrome (ORPHA:656, occasional)
- B2M (beta-2-microglobulin): hypoproteinemia, hypercatabolic (OMIM:241600, 4/4)
- BMPR1A (bone morphogenetic protein receptor type 1A): juvenile polyposis syndrome (OMIM:174900); Juvenile polyposis of infancy (ORPHA:79076, frequent)
- CCBE1 (collagen and calcium binding EGF domains 1): Hennekam lymphangiectasia-lymphedema syndrome 1 (OMIM:235510)
- CD2AP (CD2 associated protein): Hereditary steroid-resistant nephrotic syndrome (ORPHA:656, occasional)
- CD55 (CD55 molecule (Cromer blood group)): protein-losing enteropathy (OMIM:226300, 10/11)
- COL4A3 (collagen type IV alpha 3 chain): Hereditary steroid-resistant nephrotic syndrome (ORPHA:656, occasional)
- COL7A1 (collagen type VII alpha 1 chain): Autosomal recessive generalized dystrophic epidermolysis bullosa, intermediate form (ORPHA:89842, frequent)
- COQ8B (coenzyme Q8B): Hereditary steroid-resistant nephrotic syndrome (ORPHA:656, occasional); nephrotic syndrome, type 9 (OMIM:615573)
- CRB2 (crumbs cell polarity complex component 2): Hereditary steroid-resistant nephrotic syndrome (ORPHA:656, occasional)
- DAAM2 (dishevelled associated activator of morphogenesis 2): Hereditary steroid-resistant nephrotic syndrome (ORPHA:656, occasional)
- DCLRE1C (DNA cross-link repair 1C): Omenn syndrome (OMIM:603554, 1/1)
- DGAT1 (diacylglycerol O-acyltransferase 1): congenital diarrhea 7 with exudative enteropathy (OMIM:615863)
- DGKE (diacylglycerol kinase epsilon): immunoglobulin-mediated membranoproliferative glomerulonephritis (OMIM:615008)
- DGUOK (deoxyguanosine kinase): mitochondrial DNA depletion syndrome 3 (hepatocerebral type) (OMIM:251880)
- DHCR7 (7-dehydrocholesterol reductase): Smith-Lemli-Opitz syndrome (OMIM:270400, 1/1)
- DSG1 (desmoglein 1): severe dermatitis-multiple allergies-metabolic wasting syndrome (OMIM:615508, 3/3)
- EIF2AK3 (eukaryotic translation initiation factor 2 alpha kinase 3): Wolcott-Rallison syndrome (ORPHA:1667, frequent)
- EMP2 (epithelial membrane protein 2): Hereditary steroid-resistant nephrotic syndrome (ORPHA:656, occasional)
- ERCC4 (ERCC excision repair 4, endonuclease catalytic subunit): XFE progeroid syndrome (OMIM:610965, 1/1)
- FARSA (phenylalanyl-tRNA synthetase subunit alpha): Rajab interstitial lung disease with brain calcifications 2 (OMIM:619013, 1/1)
- FARSB (phenylalanyl-tRNA synthetase subunit beta): Rajab interstitial lung disease with brain calcifications 1 (OMIM:613658, 1/1)
- FN1 (fibronectin 1): Fibronectin glomerulopathy (ORPHA:84090, very frequent)
- FOXP3 (forkhead box P3): Immune dysregulation-polyendocrinopathy-enteropathy-X-linked syndrome (ORPHA:37042, occasional)
- GAPVD1 (GTPase activating protein and VPS9 domains 1): Hereditary steroid-resistant nephrotic syndrome (ORPHA:656, occasional)
- GFM1 (G elongation factor mitochondrial 1): Hepatoencephalopathy due to combined oxidative phosphorylation defect type 1 (ORPHA:137681, occasional)
- GPR35 (G protein-coupled receptor 35): Primary sclerosing cholangitis (ORPHA:171, occasional)
- IARS1 (isoleucyl-tRNA synthetase 1): growth retardation, intellectual developmental disorder, hypotonia, and hepatopathy (OMIM:617093, 1/1)
- IFNGR1 (interferon gamma receptor 1): immunodeficiency 27A (OMIM:209950)
- IFT56 (intraflagellar transport 56): biliary, renal, neurologic, and skeletal syndrome (OMIM:619534, 5/6)
- IL12A (interleukin 12A): Primary biliary cholangitis (ORPHA:186, occasional)
- IL12RB1 (interleukin 12 receptor subunit beta 1): Primary biliary cholangitis (ORPHA:186, occasional)
- IL36RN (interleukin 36 receptor antagonist): Generalized pustular psoriasis (ORPHA:247353, occasional)
- INF2 (inverted formin 2): Hereditary steroid-resistant nephrotic syndrome (ORPHA:656, occasional)
- IRF5 (interferon regulatory factor 5): Primary biliary cholangitis (ORPHA:186, occasional)
- IRF8 (interferon regulatory factor 8): immunodeficiency 32B (OMIM:226990, 1/1)
- ITGA3 (integrin subunit alpha 3): epidermolysis bullosa, junctional 7, with interstitial lung disease and nephrotic syndrome (OMIM:614748)
- KANK2 (KN motif and ankyrin repeat domains 2): Hereditary steroid-resistant nephrotic syndrome (ORPHA:656, occasional)
- KRT14 (keratin 14): Autosomal dominant generalized epidermolysis bullosa simplex, severe form (ORPHA:79396, occasional)
- KRT5 (keratin 5): Autosomal dominant generalized epidermolysis bullosa simplex, severe form (ORPHA:79396, occasional)
- LAMA5 (laminin subunit alpha 5): Hereditary steroid-resistant nephrotic syndrome (ORPHA:656, occasional)
- LARS2 (leucyl-tRNA synthetase 2, mitochondrial): hydrops-lactic acidosis-sideroblastic anemia-multisystemic failure syndrome (OMIM:617021, 1/1)
- MAGI2 (membrane associated guanylate kinase, WW and PDZ domain containing 2): Hereditary steroid-resistant nephrotic syndrome (ORPHA:656, occasional); nephrotic syndrome 15 (OMIM:617609, 3/3)
- MAP2K1 (mitogen-activated protein kinase kinase 1): Langerhans cell histiocytosis (ORPHA:389, occasional)
- MICOS13 (mitochondrial contact site and cristae organizing system subunit 13): combined oxidative phosphorylation deficiency 37 (OMIM:618329, 1/1)
- MMEL1 (membrane metalloendopeptidase like 1): Primary biliary cholangitis (ORPHA:186, occasional)
- MPI (mannose phosphate isomerase): MPI-CDG (ORPHA:79319, very frequent); MPI-congenital disorder of glycosylation (OMIM:602579)
- MPV17 (mitochondrial inner membrane protein MPV17): mitochondrial DNA depletion syndrome 6 (hepatocerebral type) (OMIM:256810, 3/4)
- MST1 (macrophage stimulating 1): Primary sclerosing cholangitis (ORPHA:171, occasional)
- MTTP (microsomal triglyceride transfer protein): Abetalipoproteinemia (ORPHA:14, frequent)
- MYO1E (myosin IE): Hereditary steroid-resistant nephrotic syndrome (ORPHA:656, occasional); focal segmental glomerulosclerosis 6 (OMIM:614131, 2/2)
- MYO5B (myosin VB): cholestasis, progressive familial intrahepatic, 10 (OMIM:619868, 2/4)
- NLRC4 (NLR family CARD domain containing 4): periodic fever-infantile enterocolitis-autoinflammatory syndrome (OMIM:616050, 2/3)
- NPHS1 (NPHS1 adhesion molecule, nephrin): congenital nephrotic syndrome, Finnish type (OMIM:256300, 3/3); Hereditary steroid-resistant nephrotic syndrome (ORPHA:656, occasional)
- NPHS2 (NPHS2 stomatin family member, podocin): Hereditary steroid-resistant nephrotic syndrome (ORPHA:656, occasional); nephrotic syndrome, type 2 (OMIM:600995)
- NRAS (NRAS proto-oncogene, GTPase): Langerhans cell histiocytosis (ORPHA:389, occasional)
- NUP107 (nucleoporin 107): nephrotic syndrome, type 11 (OMIM:616730); Hereditary steroid-resistant nephrotic syndrome (ORPHA:656, occasional)
- NUP133 (nucleoporin 133): Galloway-Mowat syndrome 8 (OMIM:618349); Hereditary steroid-resistant nephrotic syndrome (ORPHA:656, occasional)
- NUP160 (nucleoporin 160): Hereditary steroid-resistant nephrotic syndrome (ORPHA:656, occasional)
- NUP205 (nucleoporin 205): Hereditary steroid-resistant nephrotic syndrome (ORPHA:656, occasional)
- NUP37 (nucleoporin 37): Hereditary steroid-resistant nephrotic syndrome (ORPHA:656, occasional)
- NUP85 (nucleoporin 85): Hereditary steroid-resistant nephrotic syndrome (ORPHA:656, occasional)
- NUP93 (nucleoporin 93): Hereditary steroid-resistant nephrotic syndrome (ORPHA:656, occasional)
- OSGEP (O-sialoglycoprotein endopeptidase): Galloway-Mowat syndrome 3 (OMIM:617729)
- PAX2 (paired box 2): Hereditary steroid-resistant nephrotic syndrome (ORPHA:656, occasional)
- PDSS2 (decaprenyl diphosphate synthase subunit 2): coenzyme Q10 deficiency, primary, 3 (OMIM:614652, 1/1)
- PET100 (PET100 cytochrome c oxidase chaperone): mitochondrial complex IV deficiency, nuclear type 12 (OMIM:619055, 1/1)
- PIK3R5 (phosphoinositide-3-kinase regulatory subunit 5): Spinocerebellar ataxia with axonal neuropathy type 2 (ORPHA:64753, occasional)
- PLCE1 (phospholipase C epsilon 1): Hereditary steroid-resistant nephrotic syndrome (ORPHA:656, occasional); nephrotic syndrome, type 3 (OMIM:610725)
- PLD4 (phospholipase D family member 4): Systemic Lupus Erythematosus 18 (OMIM:621369, 1/1)
- PLVAP (plasmalemma vesicle associated protein): diarrhea 10, protein-losing enteropathy type (OMIM:618183, 1/1)
- PMM2 (phosphomannomutase 2): PMM2-congenital disorder of glycosylation (OMIM:212065); PMM2-CDG (ORPHA:79318, occasional)
- PNKP (polynucleotide kinase 3'-phosphatase): ataxia - oculomotor apraxia type 4 (OMIM:616267, 6/9)
- POLG2 (DNA polymerase gamma 2, accessory subunit): mitochondrial DNA depletion syndrome 16 (hepatic type) (OMIM:618528, 1/1)
- POU2AF1 (POU class 2 homeobox associating factor 1): Primary biliary cholangitis (ORPHA:186, occasional)
- PRF1 (perforin 1): Familial hemophagocytic lymphohistiocytosis (ORPHA:540, very frequent); familial hemophagocytic lymphohistiocytosis 2 (OMIM:603553)
- PSKH1 (protein serine kinase H1): cholestasis, progressive familial intrahepatic, 13 (OMIM:620962, 1/1)
- PTCRA (pre T cell antigen receptor alpha): immunodeficiency 126, susceptibility to (OMIM:620931, 1/1)
- PTEN (phosphatase and tensin homolog): Juvenile polyposis of infancy (ORPHA:79076, frequent)
- PTPRO (protein tyrosine phosphatase receptor type O): Hereditary steroid-resistant nephrotic syndrome (ORPHA:656, occasional); nephrotic syndrome, type 6 (OMIM:614196, 5/5)
- RAG1 (recombination activating 1): Omenn syndrome (OMIM:603554, 1/1)
- RAG2 (recombination activating 2): Omenn syndrome (OMIM:603554, 1/1)
- RNF31 (ring finger protein 31): immunodeficiency 115 with autoinflammation (OMIM:620632, 1/1)
- RNU7-1 (RNA, U7 small nuclear 1): Aicardi-Goutieres syndrome 9 (OMIM:619487, 2/16)
- SAR1B (secretion associated Ras related GTPase 1B): chylomicron retention disease (OMIM:246700)
- SCARB2 (scavenger receptor class B member 2): action myoclonus-renal failure syndrome (OMIM:254900, 2/2)
- SEMA4D (semaphorin 4D): Primary sclerosing cholangitis (ORPHA:171, occasional)
- SETX (senataxin): Spinocerebellar ataxia with axonal neuropathy type 2 (ORPHA:64753, occasional)
- SGPL1 (sphingosine-1-phosphate lyase 1): nephrotic syndrome 14 (OMIM:617575)
- SH2D1A (SH2 domain containing 1A): X-linked lymphoproliferative disease due to SH2D1A deficiency (OMIM:308240, 1/1)
- SKIC3 (SKI3 subunit of superkiller complex): trichohepatoenteric syndrome 1 (OMIM:222470)
- SLC25A13 (solute carrier family 25 member 13): Neonatal intrahepatic cholestasis due to citrin deficiency (ORPHA:247598, very frequent); Citrullinemia type II (ORPHA:247585, frequent)
- SLCO2A1 (solute carrier organic anion transporter family member 2A1): hypertrophic osteoarthropathy, primary, autosomal recessive, 2 (OMIM:614441, 3/7)
- SMAD4 (SMAD family member 4): juvenile polyposis syndrome (OMIM:174900)
- SPIB (Spi-B transcription factor): Primary biliary cholangitis (ORPHA:186, occasional)
- STX11 (syntaxin 11): Familial hemophagocytic lymphohistiocytosis (ORPHA:540, very frequent)
- STXBP2 (syntaxin binding protein 2): Familial hemophagocytic lymphohistiocytosis (ORPHA:540, very frequent)
- SYK (spleen associated tyrosine kinase): immunodeficiency 82 with systemic inflammation (OMIM:619381, 2/6)
- TBC1D8B (TBC1 domain family member 8B): Hereditary steroid-resistant nephrotic syndrome (ORPHA:656, occasional)
- TCF4 (transcription factor 4): Primary sclerosing cholangitis (ORPHA:171, occasional)
- TDP1 (tyrosyl-DNA phosphodiesterase 1): Spinocerebellar ataxia with axonal neuropathy type 1 (ORPHA:94124, frequent); spinocerebellar ataxia, autosomal recessive, with axonal neuropathy 1 (OMIM:607250, 2/3)
- TFAM (transcription factor A, mitochondrial): mitochondrial DNA depletion syndrome 15 (hepatocerebral type) (OMIM:617156, 1/2)
- TKFC (triokinase and FMN cyclase): triokinase and FMN cyclase deficiency syndrome (OMIM:618805, 1/4)
- TNFSF15 (TNF superfamily member 15): Primary biliary cholangitis (ORPHA:186, occasional)
- TNPO3 (transportin 3): Primary biliary cholangitis (ORPHA:186, occasional)
- TRMU (tRNA mitochondrial 2-thiouridylase): acute infantile liver failure due to synthesis defect of mtDNA-encoded proteins (OMIM:613070, 13/13)
- TRPC6 (transient receptor potential cation channel subfamily C member 6): Hereditary steroid-resistant nephrotic syndrome (ORPHA:656, occasional)
- UNC13D (unc-13 homolog D): Familial hemophagocytic lymphohistiocytosis (ORPHA:540, very frequent)
- VPS33A (VPS33A core subunit of CORVET and HOPS complexes): mucopolysaccharidosis-plus syndrome (OMIM:617303, 5/5); Mucopolysaccharidosis-like syndrome with congenital heart defects and hematopoietic disorders (ORPHA:505248, frequent)
- WDR4 (WDR4 tRNA N7-guanosine methyltransferase non-catalytic subunit): Galloway-Mowat syndrome 6 (OMIM:618347, very rare)
- WDR73 (WD repeat domain 73): Galloway-Mowat syndrome 1 (OMIM:251300)
- WT1 (WT1 transcription factor): Hereditary steroid-resistant nephrotic syndrome (ORPHA:656, occasional)
- XIAP (X-linked inhibitor of apoptosis): X-linked lymphoproliferative disease due to SH2D1A deficiency (OMIM:308240, 1/1)
